r4 part of basointermediate reticular formation
Mus musculus (genes given as human orthologs), Harmonizome dataset Allen Brain Atlas Adult Mouse Brain Tissue Gene Expression Profiles

Set type: tissue
Association: gene-tissue associations by differential expression of gene across tissues
Measurement: gene expression by in situ hybridization

High expression (386):
DOCK5, ADAMDEC1, PIAS4, EFCAB11, ATPSCKMT, KRT16, COQ7, DNAJC3, ATP8B1, TGFB1I1, ACADM, UAP1, ARMCX6, TLL1, ERCC5, PLD1, PGM3, ARHGAP44, TUBB2A, DNAJC9, NOX3, TMPRSS12, TMEM127, KDM2B, VPS11,
CHRNA1, NDUFAB1, IL22RA1, RGS6, TRIM7, TTF2, DCP1B, USP39, GRM8, SLC38A4, PGGHG, FANCD2OS, FNDC10, NOL6, KCNA2, RHOJ, LRRC69, ELP3, FNDC8, PRSS22, BRCA2, KLHL18, NUDT18, TBXAS1, DIP2C,
SLC36A1, NFASC, SPRTN, RRAGA, PTK6, BPIFB1, ZNF169, SIPA1L2, KIAA1614, CYGB, TMIGD1, CLIC6, TMEM62, TBX15, DGUOK, COPE, IFNG, TMEM59L, SLC4A3, CLCN2, SLC16A12, PRKDC, SKP2, USP50, MAP1A,
NAPSA, PRSS42P, TEDC1, TMEM87A, BAK1, RTN2, STEAP4, TTC9C, PAQR8, SMG8, CSTA, ZYX, LAMTOR4, FANCA, WDR74, GPHA2, RIGI, NBEAL2, PHOSPHO2, MNAT1, INSL6, ZFP3, OLA1, TRIM8, TMEM252,
CLRN3, COX14, STAT2, SNRNP48, SLC35A3, TCF25, C16orf86, ATG16L1, POLR3G, GRK4, ZSCAN30, RNF128, ITPKC, MRAP2, ANKRD28, ABRA, G6PC3, MYH14, IFT122, PRDM11, DNAJA3, PASK, MIA3, PAIP2, SAMD11,
TAGLN3, KCNQ4, BCL6B, CD48, ATG4B, MRGPRF, BLOC1S6, EIF4G3, KCNA3, TONSL, ZNF275, KLHL29, VPS33B, RIDA, DBX1, MTMR4, UIMC1, LIG4, TEX26, SNRPD3, YPEL5, SLC24A2, PLEKHG3, HGSNAT, PRDX5,
ZDHHC19, IFNK, CAND2, FANCM, PLAC8, SMU1, HMG20B, TFF3, CHAF1A, MGAT5, AMER1, TSFM, C14orf119, MRPL9, MID1, TYW3, NSRP1, EPG5, OR4B1, TEFM, PRRX1, INA, PIGQ, XPO6, ACOT13,
OMD, EMC4, TFAP2D, C9orf72, SNN, TMTC3, KLF1, RD3, SPMIP9, NLRP6, ERC1, OR56A3, SIAH2, MRPS9, GGCT, NODAL, BCL2, PTCD2, HPF1, NFKB1, MKRN3, LOC730159, PDCD2, RASGRF1, CLTA,
ADAM23, CDH23, FLT4, MIPOL1, TRIM36, MARCHF10, REL, TTBK1, BBS5, RAVER1, FOXJ3, C1QL4, LPP, PRR18, CDH7, SLC35H1, CRYGS, APMAP, GSDME, MED31, SLC27A3, GPR37, ZCCHC17, GLCCI1, KAT5,
MRPL18, SPDL1, PALS1, NAPG, RAB30, BTBD6, RAMAC, FST, SYCE2, ATP7B, CDK10, ZFYVE9, ZNF780A, REG1A, SUPT16H, ABCF2, RORC, RXFP4, WEE1, ERMP1, ATP10B, MRPL22, CNST, USP8, TAOK2,
PSMD13, NAA16, GSTM1, PGCKA1, ELAPOR2, PHYKPL, KPLCE, RAP1GDS1, AKAP10, SPOCK2, TRAF7, HHATL, IKBIP, ZZEF1, OXLD1, ABHD17A, SCG3, QPRT, IARS2, MYO1A, CCDC8, NAT1, CPAP, TMEM65, THAP12,
CHEK1, KLHL20, BLMH, TOM1L2, NEU2, SZT2, RBL1, STK31, DIP2B, BRAT1, TAS2R60, CSRP3, MITD1, DTNB, CHRNE, NDUFAF2, RP1, IMPG1, IFNLR1, PLP1, DNAJC1, PIF1, AMBN, NEFH, SDR39U1,
VPS37A, TNFSF4, CD1D, HECW1, ZBTB1, NUBP1, INCA1, RBM41, RHAG, NOL9, DHDDS, PLG, XTBD1, CSGALNACT2, SRP54, PSMA1, CAPN15, PEX14, ABCD1, CDC50B, CSNK1G3, PGR, GTF2A1L, PAQR5, CCDC125,
KIF12, MIX23, ATXN7L3, RPA2, YES1, AGRN, BMP8A, UNKL, NUDT21, GANC, RINL, COX4I1, WDTC1, BMPR2, ATP6V0A1, UCP3, ACRV1, DCK, SPMAP2, NAF1, CHCHD1, TFRC, ZNF143, PLXNA3, RGP1,
BCAS3, LIF, ASB12, ALDH1A3, ARHGAP30, TRIM66, PSMD5, LRIT2, UBLCP1, KRT73, VPS41, PABPC5, GGA3, TMEM11, CHPF2, BBC3, ATP5MC3, MAP1B, ISCA2, SUSD1, PDE6B, CDCA7, NSUN4, SLC39A7, GATM,
ATP6V0B, UBE2V2, LRFN3, GAN, OASL, WARS1, MOSPD3, TBC1D9B, SNAPIN, POMC, STK3

Low expression (349):
TOM1L1, NMU, RS1, GKN2, MNMIP1, STKLD1, SPAG8, CD177, VAMP7, C1QTNF3, HES5, OR4E2, OR1Q1, CENPK, SEC61A1, TAS2R31, ATP7A, ZBTB37, TINAGL1, HERC6, CYP20A1, CDT1, RIPOR2, ACTRT2, SLC68A1,
CAV3, BMP2K, MTARC2, IL18, HS1BP3, TMEM100, LRRC8B, VPS51, APOBEC4, CLDN19, ITGAL, TCP11L2, TICAM2, NCKAP1L, ELK3, TMEM202, KMO, CA12, CPED1, MS4A2, TRAM1, SLC66A1, LRG1, ASB11, AKR1C4,
PAQR6, CDC40, GRXCR1, NR3C1, MRO, UNC5D, KRTCAP3, LPCAT3, RNF169, ZMAT1, SLC44A4, SH3BP2, FKBP10, OR8I2, ETV2, ARL13A, SERPINB9, SLC22A6, ACBD7, FOXO1, ZNF467, PCDHGB6, ITLN1, DSC3, MGST2,
FOXG1, HPS1, TMOD4, FKBP5, CTDSP1, TSLIG2, APOLD1, MUC15, C17orf75, LAMC1, TAC1, ALPK1, DPYD, OR4D6, TNIK, COMMD7, SLC9B1, C1QTNF2, DPEP1, PCDHGA10, FOXC1, FRMD6, CPNE2, GALR3, SCUBE2,
SMARCAD1, SAXO2, CACNA1S, EGFR, PALLD, OR2C1, EYA1, GUF1, KCNU1, CYRIA, OSR2, SEPTIN12, SH2D1A, TTPA, PCDHGA12, YAE1, HK3, TNRC18, PCDHGB5, NDP, KLF15, MYLIP, ZNF446, EIF2AK1, LOXL4,
CCNG1, TIGD5, DRC11, PLEC, SLC22A16, CENPO, RAB8B, B4GALT4, HOXC12, AJAP1, TERB2, PCDHGA7, PBLD, AQP2, TMEM263, SPATA46, DSCAML1, KCNK5, FIZ1, CACNA1G, LRRC38, OPN4, CNOT8, PKNOX2, ECHDC2,
SLC17A9, FZD3, LHX6, ZNF22, TMED6, OR6B1, PRR3, VASH1, DRC5, TNS3, NCKAP5, MOV10, MSN, KCNK18, PHF8, KIF4A, BRD9, LMTK3, SLC31A2, DLX4, GLOD4, AMOTL2, RORB, SCGB1A1, FIRRM,
ARHGAP1, TERF2, ZBTB44, TMEM91, TNFRSF18, ALOX12B, WIPF1, MRC2, KRT79, SKA1, ZFP37, SYT16, NCCRP1, FAM110D, GLDC, PCDHGA9, MRAS, NMUR2, PFKFB4, HPS4, CXCL17, DYRK1B, MMS19, CDCA5, OAS2,
PRKCQ, IRF4, SQOR, SCN3A, GSC, ZNF606, ST8SIA6, CBFB, PTPRA, CIMIP5, ARPC5L, MEI1, PTPN9, CD300E, MEIOC, ACADVL, HDDC3, DPPA2, CAMK2A, ETV4, ANKS4B, E2F5, SAPCD2, CSTF3, DBX2,
NPAS2, ZER1, CPSF4, ZNF616, C16orf46, SLC25A18, FLI1, PLXNC1, ZFP41, ARHGEF39, E2F2, SGMS2, RPL27, MCOLN2, IL21R, SPMIP10, IL17RE, PCDHGA4, PPM1M, GRK3, PRND, OTOP1, ITM2C, TMEM181, THBS2,
KPTN, ITGB6, TMEM47, SYNE2, CLK4, COQ4, LUM, CAMK1, ASTN1, TTPAL, KRT4, ARGLU1, UBTD1, NUP88, KDM8, ANKDD1B, POLR2D, P2RY6, ZPBP, PTPN2, ERLIN2, CNFN, TMEM221, PARP10, RPL21,
TLE4, DSG1, CRHR2, SH2D6, CHRNG, PPP1R17, ERO1B, CFAP44, KLF5, MARCHF4, BICDL2, ADAMTS20, H2AC4, DNAJC5B, HPGD, UACA, MMP28, PLA2G4F, GNB4, C3AR1, FGF17, GNAI2, RIMS3, NAT14, IL17RA,
PSIP1, SOX2, BSX, COL9A3, GAL3ST2, TSPAN14, PTPRO, LRRN2, MPP2, TDRD5, CXCR1, IFRD2, RFX6, ARID5A, CELF3, RSF1, GPM6A, RDH5, INPP1, ZMYM1, BRD2, HMGN1, BAZ1A, TBXA2R, FSCN3,
ICAM5, KIF11, GARIN5B, IL23A, CTNNB1, SPAM1, SRA1, PER2, ESM1, FBXL3, VPS9D1, TRRAP, H2BC17, MORN5, MPP7, FXYD5, PIK3R6, SRSF10, CENPP, CPSF6, SCUBE3, NWD1, PCDHGA11, PSMD8
